Organism: Rattus norvegicus
Source: miEAA, GO Annotations indirect mature

microRNAs (7):
- rno-miR-181a-5p
- rno-miR-145-5p
- rno-miR-34a-5p
- rno-miR-1-3p
- rno-miR-15b-5p
- rno-miR-375-3p
- rno-miR-16-5p

microRNA set: intrinsic apoptotic signaling pathway in response to oxidative stress (GO:0008631)
